Organism: Homo sapiens
Source: Gene Ontology annotations
Aspect: molecular function
Evidence codes: IDA direct assay

Genes annotated directly (1):
- PIGR: enables, IDA PMID:22022593

GO term: polymeric immunoglobulin receptor activity
Combining with a J-chain-containing polymeric immunoglobulin of the IgA or IgM isotypes via the Fc region, and transmitting the signal from one side of the membrane to the other to initiate a change in cell activity.
Identifier: GO:0001792
Parent terms: is a immunoglobulin receptor activity
